Gene list: kpna2
Organism: Homo sapiens
Source: Harmonizome dataset GeneRIF Biological Term Annotations
Set type: biological term
Association: gene-biological term associations from literature-supported statements describing functions of genes
Measurement: association by literature curation
karyopherin alpha 2 (RAG cohort 1, importin alpha 1). The import of proteins into the nucleus is a process that involves at least 2 steps. The first is an energy-independent docking of the protein to the nuclear envelope and the second is an energy-dependent translocation through the nuclear pore complex. Imported proteins require a nuclear localization sequence (NLS) which generally consists of a short region of basic amino acids or 2 such regions spaced about 10 amino acids apart. Proteins involved in the first step of nuclear import have been identified in different systems. These include the Xenopus protein importin and its yeast homolog, SRP1 (a suppressor of certain temperature-sensitive mutations of RNA polymerase I in Saccharomyces cerevisiae), which bind to the NLS. KPNA2 protein interacts with the NLSs of DNA helicase Q1 and SV40 T antigen and may be involved in the nuclear transport of proteins. KPNA2 also may play a role in V(D)J recombination [provided by RefSeq, Jul 2008] (NCBI Entrez Gene Database, 3838)

Genes (11):
CDK1, CHD1, FOXO3, IRF1, KPNA2, MIR26A1, MIR26B, MYC, NBN, POU5F1, TPR
